# cell-cell adherens junction

Organism: Homo sapiens
Source: Enrichr library Jensen COMPARTMENTS
Set type: proteins located in a subcellular compartment
Resource: http://compartments.jensenlab.org/

Genes (324):
CTTN F11R ATIC DNAJB1 CNOT12 NUDC FASN ITGA6 BZW2 ABCF3 LIMA1 UNC45A CTNNB1 CNN2 CBL EIF3E RACK1 RPL23A ARFIP2 SNX9 EPB41L1 MARK2 H3C6 RPL15 EPS8L1
RANGAP1 SPTBN1 DBN1 CAPZA1 IQGAP1 CDC42EP1 TLN1 TRIM25 RAN NDRG1 EIF2A MRE11 TRIM29 KIF5B DAB2IP KRT18 USO1 YWHAE NCR3 PTPRM FLOT2 FLNB GCN1 HSPA5 ABI1
FSCN1 SEPTIN2 SPTAN1 ARHGAP1 EGFR RSL1D1 STX5 H3C11 NCK1 DSC2 ANXA2 H3C8 CGN TES AHNAK MYO6 LYPLA2 PDXDC1 CHMP2B CIP2A H3C7 STK24 PCBP1 CRTAM PLIN3
DOCK9 SH3GL1 ENO1 EPS8L2 NECTIN1 S100P ITGB1 CCT8 ARGLU1 VAPB GAPVD1 RPL14 NIBAN2 FLOT1 ERC1 TIGIT ATXN2L HSPA8 ALDOA PDLIM1 H3C2 PSMB6 CAPZB PPFIBP1 CDH1
DES KLC2 PPL MB21D2 SEPTIN9 ZYX CSNK1D CDH2 RPL7A EEF1D PAICS USP8 TXNDC9 EIF4G1 ZC3HAV1 CD226 RARS1 BAIAP2 ASAP1 EEF1G BSG GJA1 NHERF2 CDH3 RDX
EPS15 LAD1 CD2AP OLA1 VCL RPL24 S100A11 H3C1 YWHAB COBLL1 LDHA GLOD4 CTNNA1 PLCB3 RAB11B FAT2 BAG3 RTN4 EXOC3 DIAPH3 EIF4H BZW1 MRTFB CADM4 TAGLN2
MPP7 EZR CKAP5 PFKP VAPA SWAP70 LASP1 PCMT1 H3C4 SLC3A2 EMD TJP2 ANLN TWF1 CTNND1 CAST EFHD2 PAK4 EHD1 NRAP JUP UBAP2 FLNA PPP1R13L DSP
HCFC1 NECTIN2 KTN1 EPHA2 CADM3 EIF2S3 NECTIN3 DLG1 CAPG CC2D1A DDX3X PICALM TMPO EIF4G2 PAK6 FMNL2 STXBP6 CRKL SEPTIN7 PLEC IDH1 SH3GLB2 SLK STK38 PRDX6
LRRFIP1 LARP1 CNN3 NOP56 H3C12 AFDN PUF60 SDCBP SND1 CTNNA3 ARHGAP18 CHMP4B SRC HNRNPK PKP3 PKM EVPL SSX2IP PTPN1 EIF5 PAK2 VASN SPTBN2 BAIAP2L1 UBFD1
ARFIP1 IST1 VASP NUMB EPS15L1 CD200 GIPC1 DBNL PDLIM5 DHX29 RPL29 PARVA STAT1 FNBP1L DAG1 GOLGA2 MAPRE1 OXTR HDLBP PI4KA AHSA1 GOLGA3 CALD1 PHLDB2 CLIC1
CAMSAP3 DDX6 RUVBL1 RAB10 RANBP1 SNX5 WASF2 SHTN1 PVR RPL34 SORBS1 DLG5 CADM1 CCS RPS2 CTNNA2 KIFC3 SNX2 NECTIN4 YKT6 HSP90AB1 LRRC59 MPRIP TBC1D10A CLINT1
ACTN1 TWF2 CORO1B CCNB2 EPN2 PLEKHA7 SH3GLB1 EHD4 PARK7 PGM5 HSPA1A YWHAZ RPS26 ESYT2 EEF2 GIGYF2 LYN SCRIB CADM2 SCYL1 PKN2 ARHGEF16 MYO1B PRDX1 TJP1
SHROOM2 CHMP5 SERBP1 H1-10 PKP2 SFN ANXA1 H3C10 GPRC5A PPME1 MYH9 MICALL1 SMAGP RPL6 PFN1 RAB1A ADD1 SNX1 TMOD3 PACSIN2 MACF1 NOTCH3 CEMIP2 ZC3H15
